Gene set: GOBP_FEEDING_BEHAVIOR
Species: Homo sapiens
Database: MSigDB 2026.2.Hs, GO biological process
Description: feeding behavior
Exact source: GO:0007631

Members (85):
ACE2, ADM2, ADORA2A, ADRB3, AGRP, APLN, BRS3, BSX, CARTPT, CCK, CFAP20, CNTN2, CPT1A, DRD2, EIF2AK4, EN1, FAM237A, FAM237B, FOS, FYN, GAL, GALR2, GALR3, GCG, GDF15,
GFRAL, GHRL, GHSR, GNAI1, GPR171, GPR83, GUCA2B, HCRT, HCRTR1, HCRTR2, HTR2C, IAPP, INS, INSL5, LEP, LEPR, MC1R, MC3R, MC4R, MCHR1, MRAP2, NAPEPLD, NMU, NMUR2, NPB,
NPSR1, NPW, NPY, NPY1R, NPY2R, NPY5R, NR4A3, OPN3, OPRD1, OPRK1, OXT, P2RY1, PCSK1N, PENK, PEX13, PMCH, PNOC, POMC, PPY, PRLH, PRLHR, PYY, PYY3, QRFP, RETN,
SGIP1, SLC24A4, STAT3, STRA6, TACR1, TACR3, TMEM63B, UBR3, UCK2, UCN
